GO term: regulation of protein localization to centrosome
Species: Caenorhabditis elegans
Database: Gene Ontology annotations
Description: Any process that modulates the frequency, rate or extent of protein localization to centrosome.
Identifier: GO:1904779
Synonyms: regulation of protein localisation to centrosome
Parent terms: is a regulation of protein localization
Regulates: regulates protein localization to centrosome
Child terms with annotated genes: negative regulation of protein localization to centrosome (4); positive regulation of protein localization to centrosome (3)
Aspect: biological process
Evidence codes: IGI genetic interaction

Genes annotated directly (2):
- atx-2 (Ataxin-2 homolog;Sm domain-containing protein): involved in, IGI with zyg-1 (has input tbg-1) PMID:27689799
- zyg-1 (putative serine/threonine-protein kinase zyg-1): involved in, IGI with UniProtKB:G5ED29 (has input tbg-1) PMID:27689799

Further genes annotated to more specific terms (6):
air-1 cdc-48.2 cdk-2 cye-1 szy-20 ubxn-2
